embryonic crystal cell differentiation (GO:0035165)
Drosophila melanogaster, FlyEnrichr library GO Biological Process GeneRIF Predicted zscore

Set type: genes predicted for the term from their co-expression with genes already linked to it

Genes (41):
Akap200, Arf1, Arp3, asun, atms, ball, BoYb, brn, Bub3, BubR1, Ced-12, cos, cpb, CSN6, CycY, Dd, drk, Eb1, FLASH, fu, Gcn5, Gen, Git, Hmr, IntS14,
Iswi, meigo, ncd, pav, Pbp49, Prp19, Rab11, Rab35, Rae1, Rcc1, sax, sti, thoc5, tsr, U2af50, Vps35
